RP11-79H23.3
Homo sapiens, miEAA, NPInter mature

microRNAs (16):
hsa-miR-132-3p, hsa-miR-142-3p, hsa-miR-144-3p, hsa-miR-21-3p, hsa-miR-212-5p, hsa-miR-219a-5p, hsa-miR-34a-3p, hsa-miR-34c-5p, hsa-miR-376a-3p, hsa-miR-376b-3p, hsa-miR-449a, hsa-miR-449b-3p, hsa-miR-493-5p, hsa-miR-494-3p, hsa-miR-5590-3p, hsa-miR-590-3p
